urinary bladder smooth muscle contraction
Bos taurus, Gene Ontology annotations

A process in which force is generated within smooth muscle tissue, resulting in a change in muscle geometry. This process occurs in the urinary bladder. Force generation involves a chemo-mechanical energy conversion step that is carried out by the actin/myosin complex activity, which generates force through ATP hydrolysis. The urinary bladder is a musculomembranous sac along the urinary tract.

Identifier: GO:0014832
Parent terms: is a urinary tract smooth muscle contraction
Child terms with annotated genes: smooth muscle contraction involved in micturition (1)
Aspect: biological process
Evidence codes: IEA electronic annotation; ISS sequence or structural similarity

Genes annotated directly (1):
- ATP2B4 (ATPase plasma membrane Ca2+ transporting 4): involved in, ISS; IEA

Further genes annotated to more specific terms (1):
- KCNMA1 (potassium calcium-activated channel subfamily M alpha 1)
